Gene list: Status Asthmaticus
Species: Homo sapiens
Database: Harmonizome dataset DisGeNET Gene-Phenotype Associations
Description: An asthma that is a life threatening condition with progressive respiratory failure, which does not respond to standard treatment. (Human Disease Ontology, DOID_9362)
Link: https://www.disgenet.org/browser/0/1/0/C0038218
Set type: phenotype
Association: gene-phenotype associations curated from genetic association studies
Measurement: genetic association by data aggregation from genome-wide association and other genetic association studies

Genes (7):
CSF2, ADRB2, SCGB1A1, IL3, IL5, RNASE3, CD14
